Organism: Homo sapiens
Source: DisGeNET, all sources
Class: Anatomical Abnormality

Score 0.1 to 0.3 (14):
- FANCA (FA complementation group A)
- FANCC (FA complementation group C)
- FANCD2 (FA complementation group D2)
- FANCE (FA complementation group E)
- IARS1 (isoleucyl-tRNA synthetase 1)
- RAP1A (RAP1A, member of RAS oncogene family)
- RAP1B (RAP1B, member of RAS oncogene family)
- TNXB (tenascin XB)
- KDM6A (lysine demethylase 6A)
- KMT2D (lysine methyltransferase 2D)
- CDK13 (cyclin dependent kinase 13)
- TP63 (tumor protein p63)
- PIGL (phosphatidylinositol glycan anchor biosynthesis class L)
- POGZ (pogo transposable element derived with ZNF domain)

Score below 0.1, mostly text-mined (5):
EYA1 ROBO2 UPK3A WNT5A GREM1

Disease: Duplicated collecting system
UMLS: C1858565
